# GOMF_GTPASE_ACTIVATOR_ACTIVITY

Organism: Homo sapiens
Source: MSigDB 2026.2.Hs, GO molecular function

GTPase activator activity

Members (248):
ABR ACAP1 ACAP2 ACAP3 ADAP1 ADAP2 ADGRB3 AGAP1 AGAP11 AGAP2 AGAP3 AGAP4 AGAP5 AGAP6 AGAP7P AGAP9 AGFG1 AGFG2 ALDH1A1 ALS2 ARAP1 ARAP2 ARFGAP1 ARFGAP2 ARFGAP3
ARHGAP1 ARHGAP10 ARHGAP11A ARHGAP11B ARHGAP12 ARHGAP15 ARHGAP17 ARHGAP18 ARHGAP19 ARHGAP20 ARHGAP21 ARHGAP22 ARHGAP23 ARHGAP24 ARHGAP25 ARHGAP26 ARHGAP27 ARHGAP28 ARHGAP29 ARHGAP30 ARHGAP31 ARHGAP32 ARHGAP33 ARHGAP35 ARHGAP36
ARHGAP39 ARHGAP4 ARHGAP40 ARHGAP42 ARHGAP44 ARHGAP45 ARHGAP5 ARHGAP6 ARHGAP8 ARHGAP9 ARHGEF1 ARHGEF10L ARHGEF12 ARHGEF16 ARHGEF6 ARRB1 ASAP1 ASAP2 ASAP3 BCR BNIP2 C9orf72 CDC42EP2 CHN1 CHN2
DAB2IP DEPDC5 DEPTOR DLC1 DNM1L DOCK2 DOCK3 DOCK4 DOCK5 DOCK7 ECT2 ELMOD1 ELMOD2 ERRFI1 EVI5 EVI5L EXPH5 FAM13A FAM13B FLCN GARNL3 GDI2 GIT1 GIT2 GMIP
GNAQ GNB5 GRTP1 HACD3 HTR2B IQGAP1 IQGAP2 IQGAP3 JUN LARS1 LLGL1 LLGL2 LRRK2 MTSS2 MYO9A MYO9B NCKAP1L NF1 NPRL2 NRP1 OCRL OPHN1 PDGFRB PLCB1 PLEKHG6
PLXNB1 PREX1 PREX2 RAB3GAP1 RAB3GAP2 RABEP1 RABEP2 RABGAP1 RABGAP1L RACGAP1 RALBP1 RALGAPA1 RALGAPA2 RALGAPB RANGAP1 RAP1GAP RAP1GAP2 RAPGEF2 RASA1 RASA2 RASA3 RASA4 RASA4B RASAL1 RASAL2
RASAL3 RASGRP3 RGS1 RGS10 RGS11 RGS12 RGS13 RGS14 RGS16 RGS17 RGS18 RGS19 RGS2 RGS20 RGS21 RGS3 RGS4 RGS5 RGS6 RGS7 RGS8 RGS9 RIC8A RP2 SEC23A
SEC23B SGSM1 SGSM2 SGSM3 SH3BP1 SIPA1 SIPA1L1 SIPA1L2 SIPA1L3 SMAP1 SMAP2 SMCR8 SOS1 SRGAP1 SRGAP2 SRGAP2B SRGAP2C SRGAP3 STARD13 STARD8 STXBP5 STXBP5L SYDE1 SYDE2 SYNGAP1
TAGAP TBC1D1 TBC1D10A TBC1D10B TBC1D10C TBC1D12 TBC1D13 TBC1D14 TBC1D15 TBC1D16 TBC1D17 TBC1D2 TBC1D20 TBC1D21 TBC1D22A TBC1D22B TBC1D25 TBC1D26 TBC1D2B TBC1D3 TBC1D30 TBC1D3B TBC1D3C TBC1D3D TBC1D3E
TBC1D3F TBC1D3G TBC1D3H TBC1D3I TBC1D3K TBC1D3L TBC1D4 TBC1D5 TBC1D7 TBC1D8 TBC1D8B TBC1D9 TBC1D9B TBCC TBCD TBCK TGM2 THY1 TIAM2 TSC2 USP6NL VAV3 WDR41

Exact source: GO:0005096
